# Meis1 (Meis homeobox 1) (part 4 of 7)

Organism: Mus musculus
Source: UniBind robust binding sites
Method: ChIP-seq peaks with a well-placed motif match, within 1000 bases of a transcription start site; from most of the collection's experiments

Genes with a site, most supported first, continued:
Id1, Tpx2, Foxs1, Dusp15, Pdrg1, Asxl1, 2500004C02Rik, Commd7, Cdk5rap1, Snta1, E2f1, Zfp341, ENSMUSG00000097602, Map1lc3a, Trp53inp2, Mmp24, Eif6, Gm16098, Gm15557, Spag4, Phf20, Cnbd2, Scand1, Epb41l1, Tgif2,
5730471H19Rik, Rab5if, 5430405H02Rik, Gm14247, Mtcl2, Manbal, Src, Platr27, Ctnnbl1, Bpi, Snhg17, 9130015L21Rik, Mafb, Chd6, Gm45447, Tox2, Fitm2, Dbndd2, Pigt, Dnttip1, Wfdc3, Snx21, Pcif1, Sulf2, Gm11467,
Gm14267, ENSMUSG00000093063, Stau1, ENSMUSG00000083436, B4galt5, Slc9a8, Rnf114, Spata2, ENSMUSG00000087684, Mocs3, Dpm1, ENSMUSG00000093752, Kcng1, Gm25214, Zfp64, Mc3r, Mims2, Rae1, ENSMUSG00000086114, Stx16, Gnasas1, ENSMUSG00000098342, ENSMUSG00000098535, Ctsz, Zfp971,
Slc17a9, Ythdf1, Dnajc5, Prpf6, Tcea2, Rgs19, Pcmtd2, Polr3k, 2700069I18Rik, 4930539M17Rik, ENSMUSG00000088004, Fabp5, Slc10a5, Gm38303, Snx16, Ralyl, Sirpd, Ythdf3, Mir124-2hg, Armc1, Mtfr1, Hltf, Nceh1, Ghsr, Pld1,
Mannr, ENSMUSG00000097786, Skil, Kcnmb2, Zfp639, Gm37640, Actl6a, Usp13, 4930419G24Rik, Dnajc19, ENSMUSG00000098254, Sox2ot, Mccc1, Anxa5, 1810062G17Rik, Mir7009, Exosc9, Bltp1, Cetn4, Bbs12, Gm43439, Ankrd50, Plk4, Pgrmc2, ENSMUSG00000103843,
Noct, Gm37342, Cog6, Gm43804, Nhlrc3, Proser1, Frem2, Trpc4, Exosc8, Alg5, Rfxap, Gm42608, Wwtr1, Pfn2, Gm43730, Tsc22d2, Siah2, 4930593A02Rik, Gm24382, Miso1, Slc33a1, Gm26850, Gmps, Mir8120, Gm25919,
4930402C01Rik, Mfsd1, Gm10292, 1110032F04Rik, Smc4, Nmd3, Sptssb, Serpini1, Pdcd10, Fstl5, 6430573P05Rik, Gm42476, Pdgfc, Gucy1b1, ENSMUSG00000102595, Tmem154, Glt28d2, Gm37240, ENSMUSG00000064840, Pear1, Mef2d, Cct3, Tsacc, Smg5, Sema4a,
Arhgef2, ENSMUSG00000093390, Syt11, ENSMUSG00000078684, Msto1, Hcn3, Entrep3, ENSMUSG00000086718, ENSMUSG00000094489, Gm15417, Flad1, Shc1, Kcnn3, Gm55835, Atp8b2, Ints3, Chtop, Crct1, Selenbp2, Psmb4, ENSMUSG00000084846, Zfp687, Psmd4, Vps72, Tnfaip8l2,
Sema6c, Prune1, Arnt, Mcl1, Tars2, Ca14, Anp32e, Vps45, Gm43554, Otud7b, Sv2a, Bola1, H4c14, Gm38227, H3c13, Txnip, Pias3, Rnf115, Polr3c, Chd1l, Gm43075, Pde4dip, Gm5544, Wars2, Tent5c,
ENSMUSG00000053957, Gm43135, Trim33, Gm43066, Gm15986, Gm15471, Ptpn22, ENSMUSG00000105355, Inka2, ENSMUSG00000104835, 2010016I18Rik, Ahcyl1, Gstm7, Gstm4, Gnai3, Atxn7l2, Sars1, Tmem167b, ENSMUSG00000092718, Gm43097, Ntng1, Gm29151, Slc72a1, Ptbp2, ENSMUSG00000106455,
F3, Gm43823, Abcd3, Arln, 4933405D12Rik, Tram1l1, Gm43010, Gm43009, Larp7, Zgrf1, Ap1ar, Gm43653, Gm28543, Enpep, Gar1, Pla2g12a, Gm36520, Cyp2u1, ENSMUSG00000097761, Gm43192, Mir1895, ENSMUSG00000097911, Manba, Nfkb1, Slc39a8,
ENSMUSG00000104710, Gm9408, Dapp1, Trmt10a, Mttp, Gm43724, Gm9415, Rap1gds1, Gbp3, Gtf2b, 4930519L02Rik, Clca3b, Znhit6, Bcl10, Ctbs, ENSMUSG00000106515, Fubp1, Usp33, Msh4, Acadm, Gm26456, Negr1, ENSMUSG00000085084, Zranb2, ENSMUSG00000105834,
Ptger3, Ankrd13c, Lrrc40, Gm43362, Depdc1a, Rps20, Gm24016, Bpnt2, Fam110b, Ubxn2b, Sdcbp, Clvs1, Ccne2, Dpy19l4, ENSMUSG00000081884, Otud6b, Pip4p2, Osgin2, Gm37355, Mmp16, Ccnc, Fbxl4, Gm11915, Bach2, Lyrm2,
Ankrd6, Rragd, Cnr1, Aco1, Dnaja1, Mir207, B4galt1, Spink4, Rpp25l, Arid3c, Vcp, Tesk1, Gba2, Rgp1, ENSMUSG00000088947, Hrct1, Gm12503, 1700055D18Rik, Exosc3, Dcaf10, Anks6, Col15a1, Tgfbr1, Stx17, Cavin4,
Plppr1, Nipsnap3b, Abca1, Fktn, ENSMUSG00000087614, Rad23b, Elp1, Abitram, Txn1, Mir3095, Dnajc25, ENSMUSG00000092345, Ptbp3, Slc31a2, Prpf4, Cdc26, Rnf183, Orm3, Trim32, Tlr4, ENSMUSG00000106523, ENSMUSG00000096801, Snapc3, Gm11414, Ccdc171,
Adamtsl1, Mllt3, Gm12631, Klhl9, Gm26566, Gm49890, Cdkn2b, Dmrta1, Caap1, Hook1, 9530080O11Rik, Dock7, Jak1, Leprot, Sgip1, Slc35d1, Lrp8, Magoh, Slc1a7, Coa7, Gm12741, Txndc12, Kti12, Ttc39a, Ttc39aos1,
Foxe3, Cmpk1, Gm24045, Stil, Tal1, Efcab14, Nsun4, Lrrc41, Uqcrh, Prdx1, Tesk2, Mutyh, Hpdl, Rpl36-ps8, Ptch2, Dynlt4, ENSMUSG00000094405, 1700012C08Rik, Dph2, St3gal3, Scmh1, Ppt1, Bmp8a, ENSMUSG00000089588, Rragc,
Gm12905, Utp11, Fhl3, Sf3a3, Gm12915, Gnl2, 2610028E06Rik, Stk40, Thrap3, Map7d1, Psmb2, Dlgap3, Phc2, Yars1, S100pbp, Khdrbs1, Gm23845, Pef1, Epb41, ENSMUSG00000070717, Oprd1, Ythdf2, Snhg12, Med18, Gm12981,
Atp5if1, Ppp1r8, Gm13033, Wasf2, Wdtc1, Rps6ka1, Dhdds, Slc30a2, Aunip, Runx3, ENSMUSG00000086884, Clic4, ENSMUSG00000080474, Srsf10, Gale, Pithd1, ENSMUSG00000059291, ENSMUSG00000066178, 1700037C06Rik, Gm13001, Cdc42, 1700095J12Rik, Kif17, Pink1, ENSMUSG00000098364,
Pla2g5, Akr7a5, Slc66a1, Mrto4, Emc1, Aldh4a1, Atp13a2, Fbxo42, Spen, ENSMUSG00000048406, Gm13059, Fhad1, Pramel12, Vps13d, Agtrap, Gm13209, Tmem201, H6pd, Mir34a, Gm37795, Slc2a5, ENSMUSG00000087094, Gm13091, Tnfrsf9, Camta1,
Dnajc11, Klhl21, Gm9768, Zbtb48, Nol9, Tas1r1, Kcnab2, Nphp4, Gm25880, A430005L14Rik, Gnb1, Cdk11b, Gm16023, Tmem240, 1500002C15Rik, Atad3a, Atad3aos, Mrpl20, Mxra8, Mxra8os, B3galt6, Gm16008, 9430015G10Rik, Plekhn1, Gm42435,
Gatad1, Fzd1, Cldn12, Gm23838, Rundc3b, Crot, ENSMUSG00000099209, Gm37153, Phtf2, Tmem60, Gm42660, Fgl2, Gm43058, ENSMUSG00000106269, Kmt2e, ENSMUSG00000096832, Atg9b, Slc4a2, ENSMUSG00000104190, Gbx1, Prkag2, ENSMUSG00000054116, Actr3b, Dpp6, Rnf32,
ENSMUSG00000088150, Dnajb6, ENSMUSG00000053121, Cenpa, Mapre3, ENSMUSG00000106229, Tmem214, Abhd1, Eif2b4, Snx17, Ppp1cb, Gm43312, Depdc5, Maea, Gm42851, Nat8l, Fam193a, Gm22847, 4930478P22Rik, Man2b2, Wfs1, Evc2, Stx18, Zbtb49, Lyar,
Slc2a9, Gm43181, Gm42555, Tapt1, Gm42984, Med28, Fam184b, 9630001P10Rik, Gm43319, Gm43176, 8030423F21Rik, Zcchc4, Anapc4, ENSMUSG00000077696, ENSMUSG00000106808, Tbc1d19, Stim2, Pcdh7, Gm42482, Gm15823, C030018K13Rik, Tlr6, Klhl5, Wdr19, ENSMUSG00000106978,
Bend4, ENSMUSG00000097840, ENSMUSG00000106832, Nipal1, Fryl, Lnx1, Chic2, Tmem165, Gm7467, Srp72, Arl9, Hopx, ENSMUSG00000106783, Gm24524, Uba6, Ythdc1, Rufy3, Cox18, Ankrd17, Rassf6, Pf4, Gm19619, Sowahb, Mrpl1, Gm43147,
Gm33100, Gm43144, Gm42759, Fgf5, Cfap299, Prkg2, Vamp9, Gm17092, Enoph1, 5430416N02Rik, ENSMUSG00000098711, ENSMUSG00000098793, Gm42690, ENSMUSG00000088742, Hpse, Ptpn13, Nudt9, Gm43545, Pkd2, Gbp9, Zfp326, Gm43422, Tgfbr3, Gfi1, Mtf2,
Dr1, Pigg, Gm43081, Idua, ENSMUSG00000072762, Gm42596, Gm43676, Cryba4, Gm43094, Lhfpl7, Sgsm1, ENSMUSG00000085713, Sart3, Gm17122, Dao, Alkbh2, Myo1h, Gm57857, Gm9936, Oasl1, Gm13822, Acads, Coq5, Cox6a1, ENSMUSG00000107288,
4930401G09Rik, ENSMUSG00000086849, Cit, Prkab1, Suds3, ENSMUSG00000086047, Vsig10, ENSMUSG00000072688, Wsb2, Fbxw8, Hrk, Gm10390, Naa25, Erp29, Acad10, Brap, Anapc7, Atp2a2, P2rx4, Anapc5, Rhof, Gm38102, Gm43409, Zcchc8, Hip1r,
Arl6ip4, Rilpl2, Tmed2, ENSMUSG00000104932, Tmem132b, Psph, Cct6a, Phkg1, Tpst1, Gm42993, Gm43188, Rcc1l, B230377A18Rik, Gtf2ird2, Gm42885, Eif4h, ENSMUSG00000072573, Wbscr25, Abhd11, Abhd11os, Bud23, Dnajc30, Tbl2, Fzd9, Tmem120a,
Ywhag, Polr2j, Orai2, Plod3, Znhit1, Ap1s1, Trim56, Srrt, Ephb4, Mospd3, ENSMUSG00000105408, Zscan21, Mblac1, Dnaaf5, Adap1, Mad1l1, Eif3b, Chst12, Lfng, Amz1, Gna12, ENSMUSG00000097559, Rnf216, Zfp316, BC030343,
Ints15, Gm42501, Cyth3, Eif2ak1, Dmrt1i, Atp5mf, Gm43625, Pan3, Uspl1, Mm2pr, Alox5ap, Tex26, ENSMUSG00000106674, B3glct, Gm43450, Stard13, ENSMUSG00000107387, ENSMUSG00000097321, Gng11, Casd1, Ppp1r9a, Dync1i1, Gm20619, Sem1, Asns,
Mios, Gm44129, Tmem168, Gpr85, Mdfic, Gm43990, Gm36503, Gm42852, Cttnbp2, Lsm8, ENSMUSG00000106874, Hilpda, Atp6v1f, Tspan33, Ahcyl2, Strip2, Nrf1, Zc3hc1, Copg2, ENSMUSG00000085321, 2210408F21Rik, Gm43800, Mkln1, Mkln1os, Exoc4,
Wdr91, Stmp1, Ptn, Gm7492, Tmem213, Atp6v0a4, Ubn2, Tbxas1, Gm23010, Kdm7a, Gm49041, Adck2, Ssbp1, Trbv1, ENSMUSG00000104254, Casp2, Zyx, 2010310C07Rik, Tpk1, Cntnap2, Rny1, Zfp398, Zfp777, ENSMUSG00000092928, Zfp467,
Sspo, Gimap6, ENSMUSG00000108130, Gpnmb, Igf2bp3, Ccdc126, Cycs, 5430402O13Rik, Spmip4, ENSMUSG00000107488, Cbx3, Snx10, Hibadh, Jazf1, Gm16499, Cpvl, Plekha8, Nod1, Gars1, Crhr2, Pde1c, Avl9, Pyurf, Lancl2, Vopp1,
Vmn1r25, Herc3, Smarcad1, Gm25260, Gadd45a, Gm42889, Thnsl2, Rnf103, Kdm3a, Immt, Gm44771, Gm26628, Capg, Tgoln1, Mrpl19, Gm44145, Gm17034, Pcgf1, Mrpl53, ENSMUSG00000087578, Dctn1, Tet3, Add2, Pcyox1, Tia1,
ENSMUSG00000101655, 1600020E01Rik, Mxd1, Gmcl1, Gp9, Rab43, ENSMUSG00000108010, Ruvbl1, Sec61a1, Gm44430, Kbtbd12, Txnrd3, Vmn1r40, Vmn1r43, Vmn1r42, Aldh1l1, Gm44002, Gm45218, Nr2c2, Suclg2, Lmod3, Shq1, Edem1, Ogg1, Gm15492,
Creld1, Emc3, Fancd2, Gm26982, Atp2b2, Vgll4, Timp4, H1f8, Plxnd1, Zfand4, Gm44103, Gm44076, Rassf4, Gm43863, Csgalnact2, Zfp248, Zfp9, Ankrd26, Adipor2, Fbxl14, Rad52, ENSMUSG00000097831, Wnk1, Kdm5a, Iqsec3,
Klrg1, Apobec1, C3ar1, Necap1, Clec4a1, Clec4a3, Clec4a2, Ptpn6, Grcc10, Rnu7, Eno2, Spsb2, Gnb3, Gpr162, Cops7a, Mir7045, Nop2, Tigar, Gm43634, BC035044, Gm16186, Cd69, Clec12b, Smim10l1, Gm17089,
Gm19434, Emp1, H2aj, ENSMUSG00000105415, Rerg, Dera, Aebp2, Slco1a4, Slco1a6, Iapp, St8sia1, Etnk1, Sox5, Irag2, Bhlhe41, Ccdc91, ENSMUSG00000072660, Caprin2, Mir295, Mir294, Mir291b, Mir293, Ndufa3, Rps9, Pira13,
Ppp6r1, Gm44878, U2af2, Gm45069, Gm44697, Zscan18, ENSMUSG00000109594, Zfp128, Mzf1, Zc3h4, ENSMUSG00000108671, Mill2, Mypop, Mir3100, Gipr, Opa3, Rtn2, ENSMUSG00000097266, Gm44698, Ercc1, Ppp1r13l, Zfp296, Clasrp, Relb, Clptm1,
Apoc2, Tomm40, Lncob1, Gm16184, Smg9, Cadm4, Gm53033, Rps19, Gm44970, Zfp574, Ccdc97, Egln2, Rab4b, Itpkc, Coq8b, Ltbp4, Blvrb, Dyrk1b, Rps16, ENSMUSG00000077711, Zfp36, Gm44710, Paf1, Med29, Lrfn1,
Pak4, Acp7, Gm44618, Yif1b, Zfp420, Zfp82, Zfp260, ENSMUSG00000109467, Upk1a, Cox6b1, Fxyd5, Gm10640, Gramd1a, Uba2, ENSMUSG00000108737, ENSMUSG00000086184, Gm12756, ENSMUSG00000108333, Zfp536, Uri1, Gm30684, Plekhf1, Pop4, Gm28453, Zfp939,
ENSMUSG00000046372, Zfp619, Gm33989, Zfp141, Zfp976, Zfp719, 1700008O03Rik, Pold1, Atf5, ENSMUSG00000074141, Nup62, Irf3, Prr12, Rps11, Rpl13a, Trpm4, Ppfia3, Mtag2, Dhdh, Dbp, Sphk2, ENSMUSG00000003271, Lmtk3, Grin2d, Emp3,
Gm45486, Gm45311, Sergef, Misfa, Gm14377, Mrgpra9, Gm7336, Fancf, Svip, Nipa1, Herc2, Gm34121, Gm32061, Gm32633, Tars3, Snrpa1, Selenos, Gm45081, Aldh1a3, Arrdc4, ENSMUSG00000109021, ENSMUSG00000089401, ENSMUSG00000109532, Slco3a1, ENSMUSG00000069196,
Akap13, Klhl25, Agbl1, Isg20, ENSMUSG00000108387, Pex11a, Wdr93, Mesp1, Ap3s2, ENSMUSG00000097699, Unc45a, Fes, Blm, Iqgap1, Platr32, Gm44919, Efl1, Saxo2, ENSMUSG00000085080, Cfap161, Gm44751, Gm25345, Gm44704, Tmem135, Gm44995,
Gm45159, Gm45161, Ccdc90b, ENSMUSG00000108532, Gm15416, Alg8, Kctd14, Rsf1, Aamdc, Pak1, Myo7a, Acer3, Map6, Gdpd5, Gm15635, Slco2b1, Kcne3, Pgm2l1, Ppme1, C2cd3, ENSMUSG00000099137, Ucp2, Arhgef17, ENSMUSG00000110195, ENSMUSG00000073985,
Numa1, Il18bp, Rhog, Stim1, Or52k2, ENSMUSG00000083967, Or52d1, Or52h1, Rrp8, Tpp1, ENSMUSG00000086414, Tmem41b, Wee1, Ampd3, Rnf141, Galnt18, Btbd10, Gm45614, Far1, Psma1, 1110004F10Rik, ENSMUSG00000087621, Arl6ip1, Syt17, Gm44652,
Gde1, Ccp110, Vps35l, ENSMUSG00000108979, Thumpd1, 4930505K13Rik, Mosmo, ENSMUSG00000097343, ENSMUSG00000053358, Cog7, Gm44987, Ubfd1, Ears2, Dctn5, Palb2, Cacng3, Nsmce1, Il4ra, Il21r, Xpo6, Lat, Rabep2, Bola2, Slx1b, ENSMUSG00000108382,
Mapk3, Aldoa, Tmem219, Sez6l2, Asphd1, Pagr1b, Maz, AI467606, Spn, Dctpp1, ENSMUSG00000108760, Zfp747, Zfp747l1, Zfp764l1, Zfp688, Zfp689, B130055M24Rik, Prr14, Bcl7c, Mir762, Fbxl19, Fus, Pycard, Gm45205, Tial1,
Gm32816, Bag3, Gm45121, Inpp5f, Mcmbp, Sec23ip, Gm44672, Plekha1, ENSMUSG00000086108, Htra1, Pstk, Bub3, Gm10584, Chst15, ENSMUSG00000109137, Fam53b, Dhx32, Nps, Mgmt, ENSMUSG00000109834, Cfap46, Zfp511, Tubgcp2, Fuom, Sirt3,
Psmd13, Ifitm2, Gm45717, Pkp3, Taldo1, Gatd1, Slc25a22, Rplp2, Pnpla2, Brsk2, Dusp8, ENSMUSG00000109958, Prr33, Tspan32os, Mrgpre, Shank2, Gm14376, ENSMUSG00000073778, Gm44930, Fgf3, Gm16180, Arhgef18, Mcoln1, Pnpla6, Xab2,
Pet100, Snapc2, Elavl1, Ccl25, Gm45074, Nalf1, ENSMUSG00000105098, Ing1, Gm45592, Arhgef7, Sox1, Mcf2l, ENSMUSG00000091443, Lamp1, Tfdp1, Rasa3, Coprs, Fbxo25, Mrps31, Gm45453, Smim19, Slc20a2, Vdac3, Polb, Adam3,
Adam9, Tm2d2, Gm39147, Ddhd2, Gm17484, Lsm1, Bag4, ENSMUSG00000110351, Zfp703, Plpbp, ENSMUSG00000091154, Adgra2, 7420700N18Rik, Nrg1, Ppp2cb, Gsr, Gm9951, Dctn6, Gm29243, Dusp4, ENSMUSG00000110367, Eri1, Cldn23, Sgcz, Zdhhc2,
ENSMUSG00000085672, Frg1, Irf2, Stox2, Ing2, ENSMUSG00000074357, Tenm3, Vegfc, Wdr17, Gpm6a, Glra3, Sap30, ENSMUSG00000110289, Gm15882, ENSMUSG00000109797, ENSMUSG00000045746, Palld, Msmo1, Apela, Gm45886, Marchf1, Naf1, Ints10, Lzts1, Zfp930,
Zfp964, Pbx4, Ndufa13, Yjefn3, Sugp1, Mau2, ENSMUSG00000079033, Tmem161a, Upf1, Jund, ENSMUSG00000080058, Mpv17l2, Pik3r2, ENSMUSG00000100691, Mast3, Ccdc124, Ankle1, Plvap, Mvb12a, Unc13a, Zfp617, Gm39197, Calr3, 1700030K09Rik, Slc35e1,
ENSMUSG00000097000, Mir28b, ENSMUSG00000076199, Arhgap10, ENSMUSG00000097882, Zfp827, Smad1, Anapc10, Abce1, Noazfp, Elmod2, Ndufb7, Gm45823, Adgre5, Podnl1, Brme1, Cc2d1a, Mri1, Ier2, Gm50464, Rtbdn, Rnaseh2a, Vps35, Orc6, Siah1a,
Cyld, Chd9, Crnde, Slc6a2, ENSMUSG00000110534, Gm30606, Nudt21, Ogfod1, Bbs2, Kifc3, Cfap20, Setd6, Cmtm3, Dync1li2, ENSMUSG00000110630, Cbfb, B3gnt9, Elmo3, Tmem208, Fbxl9, Slc9a5, Cenpt, Thap11, ENSMUSG00000110586, Slc7a6os,
Prmt7, Smpd3, ENSMUSG00000054069, Tango6, Nob1, Hp, Fcsk, ENSMUSG00000084808, Rfwd3, Fa2h, Znrf1, Bcar1, Vat1l, Cdyl2, Pkd1l2, Gan, Hsd17b2, Taf1c, Meak7, Usp10, ENSMUSG00000092329, A330074K22Rik, ENSMUSG00000080549, Mir7687, Gins2,
ENSMUSG00000097773, Clmb, Cox4i1, Emc8, Gm27021, Mthfsd, Gm37609, ENSMUSG00000064642, Zc3h18, Aprt, Cdh15, Vps9d1, Spire2, Def8, Ccsap, Abcb10, Taf5l, Pgbd5, 2310022B05Rik, Disc1, Coa6, Irf2bp2, Gm45805, Tomm20, Nrp1,
Mir1903, Itgb1, Gm10722, Gm11168, Gm10720, Gm10715, Mir101c, Alkbh8, Casp4, Birc2, Cfap300, Kdm4d, Cwc15, ENSMUSG00000111540, Panx1, Smco4, Gm5119, Zfp560, ENSMUSG00000110910, Fbxl12, Ubl5, Olfm2, Angptl6, Icam1, Raver1,
ENSMUSG00000086016, ENSMUSG00000111497, Cdkn2d, Slc44a2, Qtrt1, Gm16853, Smarca4, Rab3d, Plppr2, ENSMUSG00000111275, Glb1l2, Acad8, Thyn1, Zbtb44, ENSMUSG00000111673, Aplp2, Gm22060, Tirap, ENSMUSG00000066771, Fez1, Gm48565, Gm48710, Gm48736, ENSMUSG00000111511, ENSMUSG00000111726,
Sorl1, Pou2f3, D630033O11Rik, Gm36799, Gm10686, Hmbs, Cenatac, Ube4a, Pcsk7, Rnf214, Usp28, Ttc12, Pts, Gm47077, Pih1d2, Nkapd1, Dlat, Dixdc1, Fdxacb1, Cfap68, Alg9, Sik2, Fdx1, Ddx10, Npat,
Atm, Gm22304, Cul5, Gm16124, Dmxl2, Idh3a, Skic8, Hykk, Ube2q2, Tspan3, Gm47175, Snx33, Snupn, Man2c1, Man2c1os, Neil1, Commd4, Prmt2ip, Cox5a, Ccdc33, Stoml1, ENSMUSG00000103486, Adpgk, Bbs4, Celf6,
Myo9a, Senp8, ENSMUSG00000095956, ENSMUSG00000074256, Rplp1, ENSMUSG00000111232, Fem1b, Smad6, ENSMUSG00000104953, Dennd4a, ENSMUSG00000095892, Gm17749, Ppib, Herc1, Aph1c, Gm17098, Tpm1, Gm10646, Gm28195, Bnip2, Gm28731, Gtf2a2, Fam81a, Gm10642, Gm38057,
Zfp280d, Gm27253, Rfx7, 4930509E16Rik, Gm44503, Dnaaf4, Ccpg1, Pierce2, Rab27a, Gm27211, 4933433G15Rik, Gclc, ENSMUSG00000110919, Gsta13, Cgas, Mto1, Gm17324, Cd109, Filip1, LOC118567674, ENSMUSG00000111820, Gm2109, Elovl4, Ttk, Gm48832,
Syncrip, ENSMUSG00000094179, Zfp949, Tmed3, Zic4, Mir6386, U2surp, Gm28424, Paqr9, C78334, Gk5, Atp1b3, Rnf7, Zbtb38, Rbp2, Prr23a2, Cep70, Gm38327, Msl2, Ephb1, Ky, Amotl2, Gm47416, Trf, Cdv3,
Nudt16, Gm38314, Wdr82, Pcbp4, Gm28959, Grm2, Dcaf1, Manf, ENSMUSG00000090207, Cish, 6430571L13Rik, Nprl2, ENSMUSG00000102300, Tusc2, Mon1a, Traip, Gmppb, Apeh, Gpx1, Usp19, Qars1, Slc25a20, Prkar2a, Slc26a6, Pfkfb4,
Gm38004, Trex1, Camp, Dhx30, Scap, Nbeal2, Pth1r, Prss50, Mlh1, Epm2aip1, Dclk3, Stac, Arpp21, Susd5, ENSMUSG00000052724, Cmtm7, Azi2, Golga4, Vill, Myd88, Acaa1a, ENSMUSG00000111498, Eif1b, D830035M03Rik, 5830454E08Rik,
Trak1, Gm47097, Sec22c, Higd1a, ENSMUSG00000111079, Gm26797, Gm47128, Tcaim, Ccr1l1, 2010315B03Rik, Prickle3, Pqbp1, Timm17b, Tbc1d25, B630019K06Rik, Xk, Ndufb11, Rbm10, Klhl13, Wdr44, Pgrmc1, Slc25a5, Nkrf, Zdhhc9, Elf4,
Hprt1, Pabir2, Mospd1, ENSMUSG00000081896, Vma21, F8a, Ccnq-ps1, Slc6a8, Idh3g, Ssr4, Naa10, Renbp, Flna, Tafazzin, Dnase1l1, Vbp1, Rab39b, Pls3, Prkx, Amer1, Mir223hg, Ogt, Gm14848, Rlim, Atp7a,
Nap1l3, Cenpi, Armcx4, B230119M05Rik, Bex3, Morf4l2, Morc4, Tsc22d3, Acsl4, Tmem164, ENSMUSG00000084637, Hsd17b10, Nbdy, ENSMUSG00000109128, Pdha1, Cdkl5, Reps2, Fancb, Mospd2, Gemin8, Gm15232, Hccs, Gm15246, Xkr4, ENSMUSG00000088000,
Rgs20, Oprk1, Rb1cc1, ENSMUSG00000090031, ENSMUSG00000102706, Sntg1, Rrs1, Adhfe1, Sgk3, Cops5, Gm29663, Gm29283, Prdm14, Gm38223, Gm37702, Gm23169, 4930444P10Rik, Gm7568, Tmem70, Ly96, Jph1, Gdap1, Pi15, Gm45784, Gm28756,
Defb18, Tfap2d, Gm15825, Tfap2b, Mcm3, Gm36949, Rims1, Smap1, Sdhaf4, ENSMUSG00000102495, ENSMUSG00000099392, Adgrb3, Gm9884, Khdrbs2, Rab23, Gm37905, Gm28631, Gm37127, Gm8022, Gm38049, Hs6st1, ENSMUSG00000102202, Uggt1, Lman2l, Cnnm3,
ENSMUSG00000087589, Gm33533, Gm18828, Tmem131, ENSMUSG00000095944, ENSMUSG00000102231, Gm43213, 4930594C11Rik, Cracdl, Tsga10, Gm26805, Lyg2, ENSMUSG00000085391, Aff3, Chst10, Gm37265, Snord89, Rnf149, Creg2, ENSMUSG00000097083, Gm17970, ENSMUSG00000102676, Pou3f3, Gm20646, Mrps9,
Ecrg4, Tex30, Poglut2, Gm3489, Col3a1, ENSMUSG00000105211, ENSMUSG00000098549, Gm8326, Gm28151, Slc39a10, Gm8357, Gm17767, Myo1b, Stat4, Stat1, Gm23460, Nemp2, Inpp1, Gm16107, Akap19, Ormdl1, Pms1, Gm28778, Asnsd1, Gm28551,
Asdurf, Gm37863, Pgap1, Ankrd44, Sf3b1, ENSMUSG00000061863, Rftn2, ENSMUSG00000097649, ENSMUSG00000100372, Maip1, Tyw5, Spats2l, Kctd18, Sgo2a, Aox1, ENSMUSG00000089822, Orc2, Gm15834, Als2, Gm28411, Sumo1, Nop58, Gm37531, Wdr12, Cyp20a1,
Gm11576, Raph1, ENSMUSG00000082160, Icos, 9530026F06Rik, ENSMUSG00000089546, Gm29640, Pard3bos2, Gm37121, Eef1b2, Ndufs1, ENSMUSG00000094290, Platr12, Cmklr2, Zdbf2, ENSMUSG00000087561, ENSMUSG00000092705, Gm12748, ENSMUSG00000044689, Mettl21a, Gm28982, ENSMUSG00000100437, ENSMUSG00000102140, Akr1cl, Crygc,
Pikfyve, Gm28925, Gm28926, Lancl1, Gm15669, Gm29113, Gm29114, Ikzf2, ENSMUSG00000101617, Fn1, Apol7d, Gm28818, ENSMUSG00000094655, Marchf4, Igfbp2, Cxcr2, Mir1928, Tmbim1, Gm37931, Slc11a1, Ttll4, Prkag3, Mir375, Glb1l, Stk16,
ENSMUSG00000099204, Gm28294, Ptprn, Gm37264, Obsl1, Inha, ENSMUSG00000099996, Epha4, Gm28386, Pax3, Rnf228, Farsb, ENSMUSG00000100562, Gm19027, 2310015K22Rik, Gm29125, Irs1, Mff, ENSMUSG00000097564, Gm47969, ENSMUSG00000104423, Ccl20, Sphkap, Sp140l2, Sp100,
Gm17017, Cab39, Gpr55, Spata3, 2810459M11Rik, Gm45908, ENSMUSG00000101328, Pde6d, Nppc, Gm29097, Gm37447, Eif4e2, Ugt1a6a, Gm15371, Trpm8, Glrp1, Platr5, Gm4753, Sh3bp4, Gm5259, C030007H22Rik, Agap1, ENSMUSG00000088371, Gbx2, Drc11,
4930434B07Rik, Ackr3, Gm38277, Gm28723, ENSMUSG00000101997, Cops8, Gm9991, Mlph, Ramp1, Gm28382, Gm19085, Ift54, Twist2, Gm29100, Gm29101, Hdac4, Ndufa10, Or9s14, Gpc1, Rnpepl1, 5033417F24Rik, 9430060I03Rik, Sned1, Farp2, Gm37250,
Ing5, Gin1, Ppip5k2, ENSMUSG00000089169, Gm29461, Cntnap5b, Gm19029, ENSMUSG00000099464, Relch, Pign, Gm37779, Serpinb3d, Serpinb10, Serpinb8, Cdh7, Gm6693, Nifk, Clasp1, Gm26080, Gm28466, Gm28882, Gm23497, Gm3508, Gm27184, Tmem185b,
Epb41l5, Tmem177, Dbi, 3110009E18Rik, Steap3, C1ql2, En1, ENSMUSG00000099957, Dpp10, Lypd1, ENSMUSG00000101600, Gm37772, Gm23734, Lct, Yod1, Gm37084, Mapkapk2, Gm38262, Gm37954, Pm20d1, Elk4, ENSMUSG00000088779, Lemd1, Blacat1, Klhdc8a,
Gm15849, Cntn2, Gm10538, Lrrn2, Gm8596, Snrpe, Lax1, Atp2b4, Prelp, Chit1, Tmem183a, Cyb5r1, Platr1, Syt2, Gm26783, Arl8a, Rnpep, Timm17a, Gm28277, Nav1, Tnni1, Cacna1s, Ascl5, Gm37759, Inava,
Gpr25, Gm26781, Ddx59, 9230116N13Rik, ENSMUSG00000101413, Gm37799, Nr5a2, Gm4258, Gm5833, ENSMUSG00000103152, ENSMUSG00000099808, Gm18553, Gm16304, Aspm, Cfh, Gm5835, B3galt2, Prg4, Hmcn1, Gm29188, Gm37671, Edem3, Colgalt2, Smg7, Lamc2,
ENSMUSG00000079138, Gm46246, Gm37669, Rgs16, Gm29291, Gm28286, Gm25336, A830008E24Rik, 4930452N14Rik, 4930532M18Rik, Gm9530, Mr1, Stx6, BC034090, Lhx4, Qsox1, Tor3a, Gm28693, Angptl1, Ralgps2, ENSMUSG00000101905, ENSMUSG00000049881, Rasal2, Gm37682, Gm37848,
4930562F07Rik, Cacybp, 4933417C20Rik, Gm37873, Gm22357, Snord78, Gm23212, Cenpl, Dars2, Prdx6, Pigc, Gm38304, Mir214, Mettl13, Gm37644, Gorab, Gm16548, Nme7, Blzf1, ENSMUSG00000103383, Rcsd1, ENSMUSG00000102363, Gm37856, Pogk, Gm37982,
Aldh9a1, Rxrg, Nuf2, Rgs5, Ddr2, Gm37502, Gm10522, Fcgr2b, Fcgr3, Mpz, Sdhc, Apoa2, B4galt3, Pfdn2, Nit1, Nectin4, Arhgap30, ENSMUSG00000091993, Gm9765, Gm37787, Gm37010, Cd84, Slamf6, Gm37065, ENSMUSG00000104351,
Cadm3, Mndal, Or10x1, Grem2, Rgs7, Kmo, Opn3, Chml, ENSMUSG00000094820, Gm17965, Gm36992, Gm38104, Akt3, Gm37306, Gm24919, Kif26b, ENSMUSG00000104520, Gm37390, Stum, Parp1, Mixl1, Acbd3, Gm18036, Gm36961, Gm37431,
Nvl, ENSMUSG00000081214, Gm8146, ENSMUSG00000102276, Gm38359, Enah, Vmn1r1, Degs1, 1700047M11Rik, Trp53bp2, ENSMUSG00000073482, Capn8, ENSMUSG00000094807, ENSMUSG00000103451, Gm38332, Gm37800, Mtarc1, Mir1981, Gm38251, Gm34882, Iars2, Gm37785, Bpnt1, Slc30a10, Gm2061,
ENSMUSG00000089363, Gm37134, Gm26169, Tgfb2, Gm29491, Rrp15, ENSMUSG00000097784, 1700023G09Rik, Gm38155, Gm55759, Ush2a, Gm37178, ENSMUSG00000103669, Kcnk2, ENSMUSG00000104507, Gm37239, Gm38245, Gm28172, Prox1os, Rps6kc1, Angel2, Vash2, ENSMUSG00000103964, Tatdn3, Nsl1,
Gm38188, Garin4, Nenf, Pacc1, Nek2, Gm38037, Hhat, Gm38360, Sertad4, Gm2367, Syt14, Traf3ip3, ENSMUSG00000089683, Hsd11b1, G0s2, Gm38322, Plxna2, Gm32250, Mir29c, Ppp1r14c, ENSMUSG00000082247, Zbtb2, Gm21781, Rmnd1, Dcph1,
Esr1, Vip, Fbxo5, ENSMUSG00000111902, Gm21321, Lrp11, ENSMUSG00000087350, Nup43, Tab2, Ust, Sash1, Gm31904, Rpl17-ps11, Gm48697, Gm23044, Stx11, ENSMUSG00000098635, Phactr2, Hivep2, Adgrg6, ENSMUSG00000019865, Vta1, Gm47769, Gm47770, Cited2,
Txlnb, Gm20655, Reps1, Nhsl1, Arfgef3, Gm32926, Gm48546, Olig3, Slc35d3, Map7, Rps2-ps3, Ahi1, ENSMUSG00000111006, Hbs1l, Aldh8a1, Raet1e, Gm26581, ENSMUSG00000097352, Raet1d, Mir7663, Tcf21, Vnn3, Taar4, Taar9, Gm40614,
Gm15271, ENSMUSG00000111970, ENSMUSG00000088978, ENSMUSG00000098898, L3mbtl3, ENSMUSG00000112610, ENSMUSG00000056316, 9330159F19Rik, Rnf146, Gm30698, Gm47693, Rnf217, Gm47704, Clvs2, Gm15939, Zup1, Trappc3l, Calhm6, Hs3st5, ENSMUSG00000111358, Traf3ip2os1, Gm22105, Slc16a10, Cdk19, ENSMUSG00000089186,
Gpr6, Fig4, Ak9, Zbtb24, ENSMUSG00000088165, Sec63, Gm29245, Sobp, 9030612E09Rik, Cd24a, Gm47927, ENSMUSG00000111377, Atg5, ENSMUSG00000110891, Prep, ENSMUSG00000077082, Gm49339, Lilrb4b, Lilrb4a, Vgll2, ENSMUSG00000092914, Nus1, Slc35f1, ENSMUSG00000088322, Gm47644,
Gm36229, ENSMUSG00000056219, Gm40650, Gm20597, Fam184a, Tbc1d32, Duxf2, Duxf3, Lims1, Gm23223, Oit3, ENSMUSG00000091184, Spock2, Slc29a3, Mir466j, Tbata, Adamts14, Nodal, Eif4ebp2, ENSMUSG00000112710, Npffr1, Gm28447, Ppa1, Tspan15, Hkdc1,
Stox1, Gm48353, Gm26479, ENSMUSG00000088674, Gm38063, Atoh7, Mypn, Sirt1, Gm49454, ENSMUSG00000074999, 4930563J15Rik, ENSMUSG00000112558, ENSMUSG00000112619, 4930543I11Rik, Rtkn2, A930033H14Rik, ENSMUSG00000037747, Gm48023, Bicc1, ENSMUSG00000112108, Gnaz, Rab36, Bcr, Gm46234, Ggt5,
ENSMUSG00000055872, Susd2, Cabin1, Gstt1, Smarcb1, Gm867, Vpreb3, Zfp280b, Ftcd, Col6a2, Slc19a1, Col18a1, Pofut2, Gm10941, Ube2g2, Krtap10-33, Krtap10-28, Krtap10-30, Krtap10-34, Aire, Dnmt3l, ENSMUSG00000112662, ENSMUSG00000112641, Casp14, Gm30400,
2610008E11Rik, Plpp2, Mier2, Cimap1d, Madcam1, Tpgs1, Prss57, Gm48495, Plppr3, Elane, Cfd, Med16, ENSMUSG00000095023, Kiss1r, R3hdm4, Grin3b, Cnn2, Polr2e, Gpx4, Cbarp, Cirbp, Fam174c, Ndufs7, Dazap1, Mir6911,
Rps15, Plk5, Atp8b3, Btbd2, Dot1l, Lmnb2, ENSMUSG00000083808, Creb3l3, Pias4, Nmrk2, Tjp3, ENSMUSG00000090230, Gm16104, Mir1191b, Celf5, S1pr4, BC025920, BC024063, Uqcc6, Gm47560, Gm47561, Chst11, Slc41a2, Aldh1l2, Gm37908
